# Methyl Parathion

Organism: Homo sapiens
Source: Probes & Drugs

Targets (9):
- ALDH1A1 (aldehyde dehydrogenase 1 family member A1): biochemical pActivity 4.65
- HSD17B10 (hydroxysteroid 17-beta dehydrogenase 10): biochemical pActivity 4.7
- CYP3A4 (cytochrome P450 family 3 subfamily A member 4): biochemical pActivity 5.4
- LMNA (lamin A/C): biochemical pActivity 5.45
- FTL (ferritin light chain): biochemical pActivity 4.85
- SMN1 (survival of motor neuron 1, telomeric): biochemical pActivity 4.45
- RORC (RAR related orphan receptor C): biochemical pActivity 4.97
- TP53 (tumor protein p53): biochemical pActivity 4.55
- THRB (thyroid hormone receptor beta): biochemical pActivity 4.72
